Organism: Mus musculus
Source: miEAA, miRWalk GO mature

microRNAs (11):
- mmu-miR-425-5p
- mmu-miR-324-3p
- mmu-miR-30e-5p
- mmu-miR-7b-5p
- mmu-miR-136-5p
- mmu-miR-9-5p
- mmu-miR-19b-3p
- mmu-miR-149-5p
- mmu-miR-340-5p
- mmu-miR-15a-5p
- mmu-miR-17-5p

microRNA set: GO0015179 l amino acid transmembrane transporter activity
